# SOX5 (SRY-box transcription factor 5)

Organism: Homo sapiens
Source: ChEA3 tissue library, prostate
Content: genes co-expressed with the factor in samples of this tissue

Co-expressed genes (300):
RASGRP1, LRRK2, DIXDC1, CACNB2, PZP, ZEB1, PGR, TIAM2, FGF7, SORCS1, PRKG1, AVPR1A, GOLGA8N, RP11-568K15.1, TTBK2, ANO5, TRPC4, RORA, RIMKLB, ASXL3, CC2D2B, TTC23, YPEL4, ADGRD1, IRAK3,
RRN3P1, LRFN5, KIAA1614, ABCA9, FREM2, PBX1, PIEZO2, TET1, RP11-9J18.1, ELMO1, KLHDC1, DNM1P46, RYR3, AKAP13, KLF12, NRIP2, MYO9A, DCLK1, AKAP6, TPCN2, VSTM4, TPTEP1, GPATCH2L, KATNAL2, DIP2C-AS1,
ADAM20, PPP2R2B, PTPRB, SLC2A13, RGS5, ABCA6, TDRD3, RUNX1T1, FOXP2, FAT3, ABCA8, SLC68A2P, RP11-726G1.1, PTEN, SUGT1, RP11-578F21.1, CHFR, SLF2, SYNE3, STARD9, DET1, ANKRD20A5P, HLA-L, TAS2R12P, PPP1R12B,
NCKAP1L, DACH1, GOLGA8R, BMS1P1, ABRAXAS1, EPC1, HNRNPA1P14, VPS36, RP11-74D7.1, SBF2, DISC1, RBMS3, INSYN2A, ACSS3, CACNA1C, RP11-33B1.1, POLR1HASP, PLEKHA5, ENTPD1, AP000925.2, PREX2, TMTC1, ZNF280D, RP11-567O18.1, ATF7IP,
STARD13, ATF7, RP11-522B15.6, GOLGA2P5, ABI2, SIK2, TAS2R30, MRPS31P5, LRP2BP, MAPKAPK5, GPR183, ZNF345, UHRF2P1, SORBS1, COL19A1, N4BP2L2, HAPSTR1, NRXN2, EBF1, CDH19, ZNF154, TEX9, FAM186A, TCF4, DNM1P51,
DTWD1, SVIL, MTR, BTG1P1, NTRK3, TPTE2P2, GSG1, MAGI2, FRA10AC1, KCNN3, TESPA1, PLA2R1, ZEB2, MDM4, NBEA, CRTC3, IGSF6, CSNK1A1P1, IL16, PDZRN4, PTCHD1, LRRC37A3, AC007326.1, RAB40A, FAM153B,
NOTCH2NLA, RP11-117N2.2, ADAM3B, POU6F1, FRMD4A, CLMN, NBPF9, LRP6, ZNF483, CTD-2554C21.2, SYT15, ZNF891, DDHD1, WHAMMP3, PRDM5, RP11-646I6.3, NUTM2D, NEDD4, ZRANB1, GSTO2, FMNL3, XKR4, NHSL2, EFCAB13, ANKRD6,
RP11-454L9.2, NPIPB9, ANKRD44, AMN1, ALG1L2, WNT2B, PTGDR, TSHR, PROX2, CATSPER2, FXYD6, ATF7IP2, PEX1, ZNF383, UBE2Q2P1, IFT38, POC1B, PUS7L, RPL18P10, AC092881.1, HERC1, SLC47A1, KNOP1P2, GNG2, SYNM,
GPR162, SLC8A1, CHP2, RSU1P3, BCO2, TSSK4, RLIMP1, ADAMTS8, KCNIP2, RP11-144O23.8, ARHGAP15, RP1-261D10.1, IRAG1, TAOK1, TAS2R14, RP11-566K19.5, OR11A1, KRABD5, SLC2A3, SCN7A, GAB2, RP11-308D16.2, HYCC2, ASH1L, ANKS1B,
CATIP, ANK2, MYH11, APOLD1, RP11-793H13.12, GAPDHP61, PLXDC2, TCF7L2, RP11-252A24.2, GALNT16, CARD8, FAM153CP, RP11-428I12.1, OR7E2P, PDE7B, QRSL1P3, CARINH, AC156455.2, ADCY4, MED13L, TRAJ26, SLITRK5, CLEC2D, AGO3, GVINP1,
NPAP1, GPR18, RP11-686G8.1, KRT18P60, RP11-1042B17.2, ADAM28, OR2A9P, TMEM132C, GOLGA8J, ADAM22, PCSK7, INTS6, TBC1D12, ZNF518A, CCDC171, NHLRC2, LAT, KLF8, DMD, TPH2, KANSL1L, REV3L, LDHAL6B, ITGA1, MACF1,
SLFN12L, SMG1P1, ACOT11, ARMCX4, RP11-226E21.4, FOXN3, SUGT1P3, TPTE2P3, HHAT, TMOD2, HSPA12A, TPTE2P5, HSPE1P18, SMAD2, WSCD2, SCML2P2, COL4A3, ZFP14, RABGAP1L, RP11-347C12.1, VPS13C, LARGE1, ARL17B, CYCSP38, INO80D
